Organism: Homo sapiens
Source: miEAA, miRPathDB GO Biological process mature

microRNAs (12):
hsa-miR-101-3p hsa-miR-126-3p hsa-miR-196b-5p hsa-miR-21-5p hsa-miR-221-3p hsa-miR-223-3p hsa-miR-27a-3p hsa-miR-29a-3p hsa-miR-29b-3p hsa-miR-3191-3p hsa-miR-34a-3p hsa-miR-92a-1-5p

microRNA set: negative regulation of myeloid cell differentiation
